# increased fibrosarcoma incidence

Organism: Mus musculus
Source: Mouse Genome Informatics, Mammalian Phenotype annotations of single-gene genotypes

greater than the expected number of a highly aggressive malignant neoplasm arising from fibrous connective tissue, in a specific population in a given time period

Genes whose perturbation gives this phenotype (12):
- Prdx1 (peroxiredoxin 1): Prdx1<tm1Rave>/Prdx1<tm1Rave> PMID:12891360; Prdx1<tm1Rave>/Prdx1<+> PMID:12891360
- Kras (Kras proto-oncogene, GTPase): Kras<tm2Tyj>/Kras<+> PMID:17486075
- Trp53 (transformation related protein 53): Trp53<tm1Tyj>/Trp53<tm1Tyj> PMID:11696456; Trp53<tm1Tyj>/Trp53<+> PMID:7922305; Trp53<Bbl>/Trp53<+>; 3 more
- Cdkn2a (cyclin dependent kinase inhibitor 2A): Cdkn2a<tm1Cjs>/Cdkn2a<tm1Cjs> PMID:9393858; Cdkn2a<tm1Rdp>/Cdkn2a<tm1Rdp> PMID:8620534
- Dkc1 (dyskeratosis congenita 1, dyskerin): Dkc1<tm1Ppp>/Y PMID:12522253
- Nf1 (neurofibromin 1): Nf1<tm1Tyj>/Nf1<+> PMID:7920653
- Mmp8 (matrix metallopeptidase 8): Mmp8<tm1Otin>/Mmp8<tm1Otin> PMID:14517555
- Bub1b (BUB1B, mitotic checkpoint serine/threonine kinase): Bub1b<tm1.1Hsl>/Bub1b<+> PMID:23878276
- Prkar1a (protein kinase, cAMP dependent regulatory, type I, alpha): Prkar1a<tm1Gsm>/Prkar1a<+> PMID:15371594
- Mif (macrophage migration inhibitory factor (glycosylation-inhibiting factor)): Mif<tm1Gfr>/Mif<tm1Gfr> PMID:12878730
- S100a4 (S100 calcium binding protein A4): S100a4<tm1Amba>/S100a4<tm1Amba> PMID:15116098
- Nf2 (neurofibromin 2): Nf2<tm1Tyj>/Nf2<+> PMID:9553042; Nf2<tm2.1Gth>/Nf2<+> PMID:10887156

Identifier: MP:0010363
Synonyms: increased fibroblastic sarcoma incidence
Parent terms: is a increased sarcoma incidence
Child terms with annotated genes: increased neurofibrosarcoma incidence (2)
